microRNA set: Adamtsl4
Species: Mus musculus
Database: miEAA, NPInter mature

microRNAs (2):
mmu-miR-1982-3p mmu-miR-6240
